# riboflavin reductase (NADPH) activity

Organism: Pseudomonas aeruginosa PAO1
Source: Gene Ontology annotations
Aspect: molecular function
Evidence codes: IBA biological aspect of ancestor

Catalysis of the reaction: reduced riboflavin + NADP+ = riboflavin + NADPH + 2 H+.

Genes annotated directly (1):
- hpaC (4-hydroxyphenylacetate 3-monooxygenase small subunit): enables, IBA

Identifier: GO:0042602
Synonyms: NADPH-riboflavin oxidoreductase activity
Parent terms: is a riboflavin reductase [NAD(P)H] activity
